PSILOCIN
Homo sapiens, DSigDB

Evidence: PubChem bioassay activity

Targets (1):
- ESR1 (estrogen receptor 1): Potency 27.0286 uM; ER Potency (uM) 36.7415 uM
